Set: uric acid
Species: Homo sapiens
Database: Harmonizome dataset GAD Gene-Disease Associations
Description: An oxopurine that is the final oxidation product of purine metabolism. (Chemical Entities of Biological Interest Ontology, CHEBI_27226)
Set type: disease
Association: gene-disease associations curated from genetic association studies
Measurement: genetic association by data aggregation from genome-wide association and other genetic association studies

Genes (39):
FGF12, SLC2A9, GCKR, LRMDA, LAMA2, VSTM4, SLC22A11, RBFOX1, PTPRQ, VPS13B, MYO18B, ABCG2, SLC16A9, ADRA1D, TENM4, PDZK1, ANK2, SLC17A1, WDFY4, TENM2, SLC17A3, THSD7A, SNTG1, NOS3, ARL15,
C9orf85, MAP9, CARMIL1, DIAPH3, CAPSL, KMT2C, ARID1B, HIF1A, LRP2, SLC22A12, VAV3, WDR1, SLC17A4, ARHGAP26
